GO term: carboxyl- or carbamoyltransferase activity
Species: Drosophila melanogaster
Database: Gene Ontology annotations
Description: Catalysis of the transfer of a carboxyl- or carbamoyl group from one compound (donor) to another (acceptor).
Identifier: GO:0016743
Synonyms: carboxyl- and carbamoyltransferase activity
Parent terms: is a transferase activity, transferring one-carbon groups
Child terms with annotated genes: aspartate carbamoyltransferase activity (1)
Aspect: molecular function
Evidence codes: IEA electronic annotation

Genes annotated directly (1):
- r (rudimentary): enables, IEA
